CTD Gene-Chemical Interactions
Organism: Homo sapiens
Source: Harmonizome
Chemical-gene interactions curated from literature

## Antirheumatic Agents
Genes: MTR, SLC19A1, TYMS

## Phenylurea Compounds
Genes: AHR

## 4,4'-dipyridyl disulfide
An organic disulfide obtained by formal oxidative dimerisation of 4-thiopyridine. (Chemical Entities of Biological Interest Ontology, CHEBI_41814)
Genes: KEAP1, MGMT

## methylamine
The simplest of the methylamines, consisting of ammonia bearing a single methyl substituent. (Chemical Entities of Biological Interest Ontology, CHEBI_16830)
Genes: AOC3, IFNAR1, KCNA6, SNAP25

## Thromboxane B2
A member of the class of thromboxanes B that is (5Z,13E)-thromboxa-5,13-dien-1-oic acid substituted by hydroxy groups at positions 9, 11 and 15. (Chemical Entities of Biological Interest Ontology, CHEBI_28728)
Genes: F2, IL1B, PTGS1, PTGS2, TBXAS1

## sulfamethoxazole hydroxylamine
A sulfonamide compound having a 4-hydroxylaminophenyl group attached to the sulfur atom and a 1,2-oxazol-3-yl group attached to the nitrogen atom. (Chemical Entities of Biological Interest Ontology, CHEBI_53016)
Genes: CYB5B, CYB5R3, MTARC1, MTARC2

## benzo-1,2,3-thiadiazole
Genes: MTR

## tolmetin glucuronide
Genes: ALB

## quercetin 3,7,3',4'-tetrasulfate
Genes: F2, SERPIND1, TBXA2R

## 3,4-epoxybutane-1,2-diol
Genes: HPRT1

## YH 439
Genes: CYP2E1

## Org 34850
Genes: NR3C1, SLC6A4

## Levofloxacin
An optically active form of ofloxacin having (S)-configuration; an inhibitor of bacterial topoisomerase IV and DNA gyrase (Chemical Entities of Biological Interest Ontology, CHEBI_63598)
Genes: DHFR

## benzimidazole
A mancude organic heterobicyclic parent that is a heterocyclic organic compound comprising fused benzene and imidazole rings. (Chemical Entities of Biological Interest Ontology, CHEBI_36622)
Genes: TRPV1

## turmeric extract
Genes: APP, CYP2E1, VEGFA

## fenbufen
Genes: NOS1

## mivacurium
Genes: BCHE, CHRNA3, CHRNA4, CHRNA7, CHRNB2, CHRNB4

## E 4021
Genes: PDE7B, PDE8A, PDE8B

## Nefopam
Genes: CALCA

## benzyl acetate
An acetate ester that has formula C9H10O2. (Chemical Entities of Biological Interest Ontology, CHEBI_52051)
Genes: ENPP2, MMP9, PPP3CA

## Cycloserine
Genes: DDIT3, EGR1, MAPK1, MAPK3, PARP1

## Ketorolac
Genes: EPAS1, HIF1A, PTGS1, PTGS2, STAT6, UGT2B7

## AWD 12-281
Genes: CXCL2, IL1B, IL4, IL6

## poractant alfa
Genes: CCL11, IFNG, IL5

## cumene
An alkylbenzene that is benzene carrying an isopropyl group. (Chemical Entities of Biological Interest Ontology, CHEBI_34656)
Genes: GSTP1, KRAS, MAP2K1

## dibutyl maleate
Genes: CASP3, PARP1, SPTAN1

## ginsenoside F2
A ginsenoside found in Panax species that is dammarane which is substituted by hydroxy groups at the 3beta, 12beta and 20 pro-S positions, in which the hydroxy groups at positions 3 and 20 have been converted to the corresponding beta-D-glucopyranosides, and in which a double bond has been introduced at the 24-25 position. (Chemical Entities of Biological Interest Ontology, CHEBI_77145)
Genes: ABCB1

## ICI 89406
Genes: ADRB1

## Fenoldopam
A benzazepine that has formula C16H16ClNO3. (Chemical Entities of Biological Interest Ontology, CHEBI_5002)
Genes: DRD1, FGF2, NOS2, TGFB1, VWF

## monotributyltin trichloride
Genes: HSD17B1

